Organism: Homo sapiens
Source: Harmonizome dataset GeneSigDB Published Gene Signatures
Set type: PubMedID
Association: gene-PubMedID associations by PubMedID of publication reporting gene signature
Measurement: association by data aggregation

Genes (247):
ADCY6, ADORA2A, ADRA1A, ADRA1B, ADRA2B, ADRA2C, ADRB1, AGER, AGTR2, AK1, AK2, ALDH2, ALG3, ALOX12, AQP3, AQP8, ARAF, ARF1, ARF3, ARF4, ARF5, ARF6, ATF2, ATP5F1B, ATP5PB,
AVPR1A, AVPR2, BAD, BCL2L1, BDKRB1, BDKRB2, BMPR1A, CACNA1D, CAMK2D, CCNB1, CCNC, CCND1, CCND2, CD1D, CD38, CD44, CD5, CDK2, CDK4, CDK5, CDK7, CDKN1A, CDKN2B, CHRM4, CLCN7,
CLK3, CMKLR1, CNP, COX5A, COX5B, CPT1B, CREB1, CRH, CSK, CXCR2, CYP2E1, CYP4B1, DPEP1, DPP4, DPP6, DRD2, EEF2, EGFR, ELF5, ENPEP, EPHA5, FAAH, FABP3, FABP5, FABP9,
FGB, FGF5, FGFR1, FUT1, FUT2, FZD1, GABRA2, GABRA6, GABRG2, GAK, GHSR, GK, GLRA3, GMFB, GNA12, GNB2, GNB3, GNB5, GNG7, GNRHR, GPR12, GPR6, GPX3, GRB2, GRIA1,
GRIK3, GRIN2B, GRK4, GRK5, GRM2, GRM6, GRM7, GRP, GSR, GSTA3, GSTK1, GUCY2D, GZMM, HMGCS2, HNRNPK, HRK, HTR1B, HTR1F, HTR6, ID1, IFNA1, IFNG, IGF1, IGF2, IGFBP1,
IGFBP3, IL13, IL1B, IL2, IL4R, ITPKA, ITPR2, JAK1, JAK2, KCNA1, KCNC2, KCNC4, KCNJ1, LCAT, LDLR, LIM2, LIMK1, LIMK2, LRP2, MAPK3, MAPK8, MAS1, MECP2, MGST1, MIF,
MLH1, MMP10, MMP14, MMP16, MVP, MX1, NCS1, NELL1, NELL2, NFKB1, NNAT, NOS3, NPR1, NPTXR, NTF3, NTSR2, OPRK1, P2RX2, P2RX3, P2RX4, P2RX5, PCNA, PDGFA, PDGFB, PDGFRB,
PFKM, PHB1, PHKA1, PKIA, PLAUR, PLCB1, PLCB3, PLCD4, PPP2R2B, PSMB6, PSMB8, PSMC1, PSMC2, PSMC3, PSMC4, PSMC5, PTGER2, PTGER3, PTGER4, PTMA, PTP4A1, PYY, RAB12, RAB13, RAB14,
RAB15, RAB1A, RAB26, RAB3B, RAD1, RAF1, RALA, RALB, RCL1, RPL19, RPL21, RPS11, RPS12, RXRB, SCG3, SCP2, SCTR, SLC13A1, SLC6A1, SLC6A11, SNAP25, SRD5A1, SSRP1, SSTR3, SSTR4,
STX1A, STX3, STX4, STX5, SYT11, SYT4, TFRC, TGFBR2, THOP1, THRB, TIMP1, TIMP2, TK1, TOP2A, TP53, TRHR, UBE2B, UOX, VCP, VHL, WT1, YWHAE

Gene list: 19074878-SuppTable1
Study: PMID:19074878
Link: http://genesigdb.org/genesigdb/signaturedetail.jsp?signatureId=19074878-SuppTable1
